# G66163OV

Organism: Homo sapiens
Source: Enrichr library GlyGen Glycosylated Proteins 2022
Set type: proteins carrying a glycan
Resource: https://www.glygen.org/

Genes (60):
- HP (haptoglobin)
- AOC3 (amine oxidase copper containing 3)
- LRG1 (leucine rich alpha-2-glycoprotein 1)
- PIP (prolactin induced protein)
- ALCAM (activated leukocyte cell adhesion molecule)
- M6PR (mannose-6-phosphate receptor, cation dependent)
- GGTLC1 (gamma-glutamyltransferase light chain 1)
- DSC2 (desmocollin 2)
- SELL (selectin L)
- LGALS3BP (galectin 3 binding protein)
- OLFML3 (olfactomedin like 3)
- AMBP (alpha-1-microglobulin/bikunin precursor)
- PIGR (polymeric immunoglobulin receptor)
- GGT1 (gamma-glutamyltransferase 1)
- SLC3A2 (solute carrier family 3 member 2)
- CFH (complement factor H)
- GGTLC2 (gamma-glutamyltransferase light chain 2)
- CD109 (CD109 molecule)
- CD36 (CD36 molecule (CD36 blood group))
- TIMP1 (TIMP metallopeptidase inhibitor 1)
- ERBB2 (erb-b2 receptor tyrosine kinase 2)
- AHSG (alpha 2-HS glycoprotein)
- LAMP1 (lysosome associated membrane protein 1)
- LPL (lipoprotein lipase)
- TNFRSF11B (TNF receptor superfamily member 11b)
- TMEM87A (transmembrane protein 87A)
- MRC1 (mannose receptor C-type 1)
- BGN (biglycan)
- CTSC (cathepsin C)
- CD44 (CD44 molecule (IN blood group))
- LAMP2 (lysosome associated membrane protein 2)
- FMOD (fibromodulin)
- CLU (clusterin)
- LTF (lactotransferrin)
- FOLR1 (folate receptor alpha)
- LRP1 (LDL receptor related protein 1)
- CSN1S1 (casein alpha s1)
- ECE1 (endothelin converting enzyme 1)
- AGRN (agrin)
- PTPRC (protein tyrosine phosphatase receptor type C)
- TINAGL1 (tubulointerstitial nephritis antigen like 1)
- EPO (erythropoietin)
- EGFR (epidermal growth factor receptor)
- CD68 (CD68 molecule)
- PTGFRN (prostaglandin F2 receptor inhibitor)
- HPX (hemopexin)
- AZGP1 (alpha-2-glycoprotein 1, zinc-binding)
- F2 (coagulation factor II, thrombin)
- PTGDS (prostaglandin D2 synthase)
- SSR1 (signal sequence receptor subunit 1)
- IL1RAP (interleukin 1 receptor accessory protein)
- COL6A2 (collagen type VI alpha 2 chain)
- KNG1 (kininogen 1)
- GOLM1 (golgi membrane protein 1)
- VWF (von Willebrand factor)
- VTN (vitronectin)
- BTN1A1 (butyrophilin subfamily 1 member A1)
- ITGB1 (integrin subunit beta 1)
- CHRDL2 (chordin like 2)
- FN1 (fibronectin 1)
